# Banki syndrome

Organism: Homo sapiens
Source: Enrichr library Rare Diseases AutoRIF Gene Lists
Set type: genes associated with a disease
Resource: https://amp.pharm.mssm.edu/geneshot/

Genes (10):
- HYDIN (HYDIN axonemal central pair apparatus protein)
- SNRPN (small nuclear ribonucleoprotein polypeptide N)
- SNRPF (small nuclear ribonucleoprotein polypeptide F)
- PCNA (proliferating cell nuclear antigen)
- MTOR (mechanistic target of rapamycin kinase)
- C1R (complement C1r)
- NODAL (nodal growth differentiation factor)
- RO60 (Ro60, Y RNA binding protein)
- HYDIN2 (HYDIN axonemal central pair apparatus protein 2 (pseudogene))
- C1S (complement C1s)
